Organism: Homo sapiens
Source: Enrichr library DisGeNET
Set type: genes associated with a disease
Resource: https://www.disgenet.org

Genes (14):
HLA-DQB1, IL1R1, POMC, HLA-B, CRHR1, HLA-DRB1, SCN9A, NFE2L2, MIR34A, ADRB2, GABPA, MMP9, CCL2, IL1RN

Gene set: Complex Regional Pain Syndromes
